Transcription factor: ZNF793 (zinc finger protein 793)
Species: Homo sapiens
Database: ChEA3 tissue library, retina
Content: genes co-expressed with the factor in samples of this tissue

Co-expressed genes (300):
ZNF493, EFHC1, ZNF519, ZSCAN30, ZNF585A, ZNF383, ZNF675, ZNF571, ZNF506, GSTM2, CACNA1A, EPB41L4A, CCDC144BP, ZNF445, RP11-504P24.3, SEPTIN7P2, GRIN2B, C12orf76, KLF8, ZNF527, SHISA9, ZNF826P, ORC4, REL, CEP43,
PXYLP1, FAM47E, ZNF585B, FAR2P1, L2HGDH, AP4S1, HHLA2, NFX1, THUMPD1, RPS6KA5, CFAP92, TPTEP1, FGF13, ZNF773, PDE11A, ODF2L, SCIMP, COG6, CFAP69, AL023806.1, ARL10, TIGIT, MUC4, TOGARAM2, FBXL2,
CYB5R4, ANKRD36BP2, USP33, CHMP1B2P, ZNF670-ZNF695, VNN3P, RPL23AP82, FIRRM, PARP15, MYLK3, ZNF562, KCNJ6, AC009299.4, SCGB3A2, RP11-153M7.3, INTU, APOL4, POTEB, ZNF471, TMEM182, POU2AF1, ZNF44, MTRFR, ALG11, MGAT4C,
S100A7A, FAM228B, CYSLTR1, VTCN1, CDC20B, CCDC122, ZNF630, ZNF429, MUC3A, XAF1, ZC3H11D, LIMS3, GALR1, CFAP54, TMEM212, LINC02898, RAET1M, SPINK1, ERVW-1, GNRHR2, RP11-574M7.1, CIBAR2, MTND2P13, ABCC13, SLC9A4,
STK33, WDPCP, FTO, FBXO15, MTCO3P31, HELB, ABHD12B, CTD-2554C21.2, ZNF480, KCNJ15, CCDC144NL, ZNF766, TMC2, HERC2P8, OPHN1, ZKSCAN3, SPTLC3, HYAL4, HERC2P5, CMSS1, RP11-159F24.2, REXO1L1P, WFDC11, TEX9, PCDHA4,
ZNF665, GOLGA2P11, TRPV3, ACSM2A, GBP4, AC024560.3, CCDC30, TPH2, NCKAP1L, CCDC144A, MTCO1P1, ANKLE1, KPNA5, CYP46A1, FCRL5, CACNB4, PNLIPRP1, DNAH3, ASB3, MPV17L, SHC4, ZNF542P, MX2, PIK3C2G, KCNMB1,
RP11-111M22.2, CATSPERG, ZNF431, ATP5F1AP10, GRAMD4P3, OR7A17, EYA3, ABCC9, FAM221A, PLEKHD1, RP11-1217F2.17, CORIN, OR2T7, GSTO2, HHLA1, ADH4, GAPT, MYOM3, FSIP2, RP11-566K19.12, LRTOMT, CALB1, CCDC169, ZNF66, CTC-258N23.3,
MYORG, ANKRD20A19P, KLRD1, ACSM2B, ZNF667, GIMAP1, PRRG3, ZBTB8B, ZSCAN5A, SLC35E3, OLA1P3, HNRNPA1P54, TPM4P1, B4GALNT2, MTND5P32, PGBD2, KLHL33, LST1, VWA3B, ZNF70, ACKR2, SULT1B1, PPIAL4G, ERICH3, TPM3P9,
RP4-771M4.2, DNAH12, AC079753.4, NTRK3, ATP9B, CCDC125, SLC19A3, WTIP, ZDHHC15, LILRA5, SPC25, PTPRC, FAM106A, MUC12, SPATA31D1, GYG2P1, RNF115, ZNF37A, SRD5A1, ZNF19, CTB-167G5.6, OR11A1, GABRP, C4orf36, ADGRE2,
ADAM32, ANKRD20A4P, CTC-281F24.3, MORC4, SLC14A2, KATNAL2, ZNF286B, USP32P1, MTND5P11, RP11-421K23.1, CYP3A5, RP11-74M13.4, INO80C, METTL6, ZNF788P, C16orf54, INKA2, UTS2B, OR4A14P, DYNAP, CYB5R5, PPP5D1P, CCDC90B, CD1A, C10orf53,
GSDMB, HLA-L, POTEC, AL596220.1, RP11-536C10.3, ASTN2, ADGRG4, ANKRD26P1, NECTIN4-AS1, MAB21L3, AKR1B15, ELAPOR1, FAM169BP, OR7A5, CASP10, SCIN, NXNL2, PLCXD3, PLA2G7, ITGAM, MACC1, NAALADL2, ALG13, PMM2, NPAP1,
SHISAL2A, RP11-307A17.2, ZNF333, WHAMMP2, SMIM8, SLFN12L, RBM28, SIGLEC8, FBXO24, TDRD12, IGFL2, MUC6, AC073065.3, ITK, SPATA17, ZNF814, WHAMMP3, FPGT-TNNI3K, ADAM29, GPR82, USP17L11, KYNU, RPL23AP66, NLRP8, AL354828.1
